GO Biological Process Annotations 2015
Organism: Homo sapiens
Source: Harmonizome

## positive regulation of myotome development
Any process that activates or increases the frequency, rate or extent of myotome development. (Gene Ontology, GO_2000287)
Genes: DMRT2

## negative regulation of udp-glucose catabolic process
Any process that decreases the rate, frequency or extent of UDP-glucose catabolism. UDP-glucose catabolic processes are the chemical reactions and pathways resulting in the breakdown of UDP-glucose, uridinediphosphoglucose, a substance composed of glucose in glycosidic linkage with uridine diphosphate. (Gene Ontology, GO_0010905)
Genes: GSK3A

## macrophage colony-stimulating factor signaling pathway
A series of molecular signals initiated by the binding of the cytokine macrophage colony-stimulating factor (M-CSF) to a receptor on the surface of a cell, and ending with regulation of a downstream cellular process, e.g. transcription. (Gene Ontology, GO_0038145)
Genes: CSF1R, MST1R

## positive regulation of neuron maturation
Any process that activates or increases the frequency, rate or extent of neuron maturation. (Gene Ontology, GO_0014042)
Genes: BCL2, NGF, RET

## regulation of brown fat cell proliferation
Any process that modulates the frequency, rate or extent of brown fat cell proliferation. (Gene Ontology, GO_0070347)
Genes: FGF16

## age-dependent response to oxidative stress
Any process that results in a change in state or activity of a cell or an organism (in terms of movement, secretion, enzyme production, gene expression, etc.) as a result of oxidative stress, a state often resulting from exposure to high levels of reactive oxygen species, where the change varies according to the age of the cell or organism. (Gene Ontology, GO_0001306)
Genes: CLN8, COQ7, SOD2

## regulation of terminal button organization
Any process that modulates the frequency, rate or extent of terminal button organization. (Gene Ontology, GO_2000331)
Genes: NLGN3

## regulation of estrogen receptor binding
Any process that modulates the frequency, rate or extent of estrogen receptor binding, interacting selectively with a an estrogen receptor. (Gene Ontology, GO_0071898)
Genes: LEF1, NKX3-1, RUVBL2

## mammary gland formation
The process pertaining to the initial formation of the mammary gland from unspecified parts. The process begins with formation of the mammary line and ends when the solid mammary bud invades the primary mammary mesenchyme. (Gene Ontology, GO_0060592)
Genes: BMP4, GLI3, PAX3

## positive regulation of long-term synaptic potentiation
Any process that activates or increases the frequency, rate or extent of long-term synaptic potentiation. (Gene Ontology, GO_1900273)
Genes: DRD2, RELN

## histone h4-k20 demethylation
The modification of histone H4 by the removal of a methyl group from lysine at position 20 of the histone. (Gene Ontology, GO_0035574)
Genes: KDM7A, PHF8

## protein exit from endoplasmic reticulum
The directed movement of proteins from the endoplasmic reticulum. (Gene Ontology, GO_0032527)
Genes: LMAN1, RANGRF, SURF4, TMED9

## transdifferentiation
The conversion of a differentiated cell of one fate into a differentiated cell of another fate without first undergoing cell division or reversion to a more primitive or stem cell-like fate. (Gene Ontology, GO_0060290)
Genes: CD34, GATA4, INSM1, NEUROG3, PDX1, SMAD3

## positive regulation of atp biosynthetic process
Any process that activates or increases the frequency, rate or extent of ATP biosynthetic process. (Gene Ontology, GO_2001171)
Genes: PID1, PINK1, PPARGC1A

## pyridoxal phosphate metabolic process
The chemical reactions and pathways involving pyridoxal phosphate, pyridoxal phosphorylated at the hydroxymethyl group of C-5, the active form of vitamin B6. (Gene Ontology, GO_0042822)
Genes: PDXK, PDXP, PNPO

## glycerol biosynthetic process
The chemical reactions and pathways resulting in the formation of glycerol, 1,2,3-propanetriol, a sweet, hygroscopic, viscous liquid, widely distributed in nature as a constituent of many lipids. (Gene Ontology, GO_0006114)
Genes: GOT1, LEP, PCK1

## negative regulation of filopodium assembly
Any process that stops, prevents, or reduces the frequency, rate or extent of the assembly of a filopodium, a thin, stiff protrusion extended by the leading edge of a motile cell such as a crawling fibroblast or amoeba, or an axonal growth cone. (Gene Ontology, GO_0051490)
Genes: CAPZB, PRKCD, SRGAP2C

## pyrimidine deoxyribonucleoside triphosphate metabolic process
The chemical reactions and pathways involving pyrimidine deoxyribonucleoside triphosphate, a compound consisting of a pyrimidine base linked to a deoxyribose sugar esterified with triphosphate on the sugar. (Gene Ontology, GO_0009211)
Genes: CMPK2, DTYMK, DUT, TBPL1, TYMS

## mapk phosphatase export from nucleus
The directed movement of a MAPK phosphatase from the nucleus to the cytoplasm. (Gene Ontology, GO_0045208)
Genes: DUSP16

## negative regulation of nucleoside metabolic process
Any process that stops, prevents, or reduces the frequency, rate or extent of the chemical reactions and pathways involving nucleosides. (Gene Ontology, GO_0045978)
Genes: DNAJC15, FLCN, MLXIPL, PID1, PPIF, SNCA

## gene looping
The formation and maintenance of DNA loops that juxtapose sequentially separated regions of RNA polymerase II-transcribed genes. (Gene Ontology, GO_0090202)
Genes: GATA1, RUVBL2, ZFPM1

## telomeric 3' overhang formation
The formation of the single stranded telomeric 3' overhang, a conserved feature that ranges in length from 12 nt in budding yeast to approximately 500 nt in humans. (Gene Ontology, GO_0031860)
Genes: DCLRE1B

## negative regulation of dna damage checkpoint
Any process that stops, prevents, or reduces the frequency, rate or extent of a DNA damage checkpoint. (Gene Ontology, GO_2000002)
Genes: DDX39B, THOC1, THOC5

## sphinganine-1-phosphate metabolic process
The chemical reactions and pathways involving sphinganine-1-phosphate, the phosphorylated derivative of D-erythro-2-amino-1,3-octadecanediol. (Gene Ontology, GO_0006668)
Genes: SGPP1, SPHK2

## peroxisome membrane biogenesis
The process in which a peroxisome membrane is synthesized, aggregates, and bonds together. (Gene Ontology, GO_0016557)
Genes: PEX11A, PEX16, PEX3

## cellular response to cell-matrix adhesion
Any process that results in a change in state or activity of a cell (in terms of movement, secretion, enzyme production, gene expression, etc.) as a result of cell-matrix adhesion. (Gene Ontology, GO_0071460)
Genes: DSPP, SKP2

## fructose 1,6-bisphosphate metabolic process
The chemical reactions and pathways involving fructose 1,6-bisphosphate, also known as FBP. The D enantiomer is a metabolic intermediate in glycolysis and gluconeogenesis. (Gene Ontology, GO_0030388)
Genes: ALDOA, ALDOB, ALDOC, PFKL

## regulation of nitrogen cycle metabolic process
Any process that modulates the frequency, rate or extent of nitrogen cycle metabolic process. (Gene Ontology, GO_1903314)
Genes: NR1H4

## positive regulation of cilium assembly
Any process that activates or increases the frequency, rate or extent of the formation of a cilium. (Gene Ontology, GO_0045724)
Genes: BBS4, FUZ, HAP1

## histone h3-r2 demethylation
The modification of histone H3 by the removal of a methyl group from arginine at position 2 of the histone. (Gene Ontology, GO_0070078)
Genes: JMJD6

